Disease: Transient Ischemic Attack, Vertebrobasilar Circulation
Species: Homo sapiens
Database: DisGeNET, curated associations
UMLS: C0751020
Class: Disease or Syndrome

Associated genes (10):
- ADORA1 (adenosine A1 receptor): score 0.30; CTD; 1 papers
- BAD (BCL2 associated agonist of cell death): score 0.30; CTD; 1 papers
- C3 (complement C3): score 0.30; CTD; 1 papers
- CASP9 (caspase 9): score 0.30; CTD; 1 papers
- ILK (integrin linked kinase): score 0.30; CTD; 1 papers
- SOD1 (superoxide dismutase 1): score 0.30; CTD; 4 papers
- SOD2 (superoxide dismutase 2): score 0.30; CTD; 1 papers
- HTRA2 (HtrA serine peptidase 2): score 0.30; CTD; 1 papers
- CYCS (cytochrome c, somatic): score 0.30; CTD; 1 papers
- NDRG2 (NDRG family member 2): score 0.30; CTD; 1 papers
